microRNA set: Cardiac Myocyte Injury
Species: Homo sapiens
Database: miEAA, HMDD precursor

microRNAs (4):
- hsa-mir-146a
- hsa-mir-208a
- hsa-mir-21
- hsa-mir-214
